Organism: Homo sapiens
Source: Harmonizome dataset Reactome Pathways
Set type: pathway
Association: protein-pathway associations from curated pathways
Measurement: association by literature curation

Genes (12):
CACNA2D3, CACNB1, CACNA1A, CACNB4, CACNA1E, CACNG2, CACNA2D1, CACNA1B, CACNG4, CACNB3, CACNB2, CACNA2D2

Gene list: Depolarization of the Presynaptic Terminal Triggers the Opening of Calcium Channels
Link: http://www.reactome.org/PathwayBrowser/#/R-HSA-112308
